Organism: Homo sapiens
Source: Probes & Drugs

Targets (38):
- ABL1 (ABL proto-oncogene 1, non-receptor tyrosine kinase): inhibitor
- ABL2 (ABL proto-oncogene 2, non-receptor tyrosine kinase): inhibitor
- AK2 (adenylate kinase 2): biochemical pActivity 4.05
- CFTR (CF transmembrane conductance regulator): cofactor
- CISD1 (CDGSH iron sulfur domain 1): biochemical pActivity 5.72
- GPR17 (G protein-coupled receptor 17): agonist; biochemical pActivity 7.43
- HSP90B1 (heat shock protein 90 beta family member 1): biochemical pActivity 5.11
- HSPA1A (heat shock protein family A (Hsp70) member 1A): biochemical pActivity 5.47
- HSPA8 (heat shock protein family A (Hsp70) member 8): biochemical pActivity 4.76
- ITPR1 (inositol 1,4,5-trisphosphate receptor type 1): activator
- JAK2 (Janus kinase 2): cellular pActivity 5.89
- KCNJ11 (potassium inwardly rectifying channel subfamily J member 11): antagonist
- KCNJ8 (potassium inwardly rectifying channel subfamily J member 8): agonist, antagonist
- KCNT2 (potassium sodium-activated channel subfamily T member 2): blocker
- KIFC1 (kinesin family member C1): biochemical pActivity 6.36
- LMNA (lamin A/C): biochemical pActivity 8.3
- MAP3K7 (mitogen-activated protein kinase kinase kinase 7): cellular pActivity 5.55
- MAPKAPK2 (MAPK activated protein kinase 2): biochemical pActivity 5.2
- P2RX1 (purinergic receptor P2X 1): agonist; biochemical pActivity 7.25
- P2RX2 (purinergic receptor P2X 2): agonist; biochemical pActivity 5.85; cellular pActivity 5.85
- P2RX3 (purinergic receptor P2X 3): agonist; biochemical pActivity 6.47
- P2RX4 (purinergic receptor P2X 4): agonist; biochemical pActivity 6.1; cellular pActivity 6.0
- P2RX5 (purinergic receptor P2X 5): agonist; biochemical pActivity 6.0
- P2RX6 (purinergic receptor P2X 6): agonist; biochemical pActivity 6.0
- P2RX7 (purinergic receptor P2X 7): agonist
- P2RY1 (purinergic receptor P2Y1): partial agonist, antagonist; biochemical pActivity 6.1; cellular pActivity 6.38
- P2RY11 (purinergic receptor P2Y11): agonist; biochemical pActivity 4.9; cellular pActivity 5.32
- P2RY12 (purinergic receptor P2Y12): biochemical pActivity 5.5
- P2RY13 (purinergic receptor P2Y13): agonist; biochemical pActivity 5.4
- P2RY2 (purinergic receptor P2Y2): agonist; biochemical pActivity 6.87; cellular pActivity 6.74
- P2RY4 (pyrimidinergic receptor P2Y4): agonist, antagonist, partial agonist; biochemical pActivity 5.78
- PDE3A (phosphodiesterase 3A): biochemical pActivity 5.36
- PDE4D (phosphodiesterase 4D): biochemical pActivity 5.1
- RYR1 (ryanodine receptor 1): activator
- RYR2 (ryanodine receptor 2): activator
- RYR3 (ryanodine receptor 3): activator
- TRAP1 (TNF receptor associated protein 1): biochemical pActivity 4.5
- TRPM4 (transient receptor potential cation channel subfamily M member 4): antagonist; biochemical pActivity 5.35

Compound: ADENOSINE TRIPHOSPHATE
